microRNA set: negative regulation of guanyl-nucleotide exchange factor activity
Species: Mus musculus
Database: miEAA, miRPathDB GO Biological process mature

microRNAs (2):
mmu-miR-142a-5p mmu-miR-186-5p
